Relations of Homo sapiens GRM7 in curated interaction databases, through Pathway Commons

GRM7 interacts with CALM1 (HPRD) [PMID 11953448]; CALM2 (HPRD) [PMID 11953448]; CALM3 (HPRD) [PMID 11953448]; FLNA (HPRD) [PMID 11943148]; GNAQ (BioGRID/HPRD) [PMID 10550060]; GRIP1 (BIND/BioGRID) [PMID 11891216]; GRIPAP1 (HPRD) [PMID 11891216]; GRM4 (BioGRID) [PMID 33961781]; NUP43 (BioGRID) [PMID 26912792]; PICK1 (BIND/BioGRID/HPRD) [PMID 11007882, 11891216]; PRKCA (BioGRID) [PMID 11007882]; SDCBP (BIND/BioGRID) [PMID 11891216]; TUBA1A (HPRD) [PMID 11953448]; TUBA1B (HPRD) [PMID 11953448]; TUBA3C (HPRD) [PMID 11953448]; TUBA3D (HPRD) [PMID 11953448]; TUBA4A (HPRD) [PMID 11953448]; TUBA8 (HPRD) [PMID 11953448].
GRM7 is in a complex with GRM2 (CORUM) [PMID 20826542]; GRM3 (CORUM) [PMID 20826542].